Organism: Homo sapiens
Source: Enrichr library GO Biological Process 2026
Set type: genes annotated to a Gene Ontology biological process
Resource: http://www.geneontology.org/

Genes (22):
- AADAC (arylacetamide deacetylase)
- ABCD1 (ATP binding cassette subfamily D member 1)
- ABCD2 (ATP binding cassette subfamily D member 2)
- ABHD5 (abhydrolase domain containing 5, lysophosphatidic acid acyltransferase)
- ADRB3 (adrenoceptor beta 3)
- AKT2 (AKT serine/threonine kinase 2)
- ANGPTL3 (angiopoietin like 3)
- APOA2 (apolipoprotein A2)
- APOA4 (apolipoprotein A4)
- APOA5 (apolipoprotein A5)
- APOC2 (apolipoprotein C2)
- CLSTN3 (calsyntenin 3)
- DAGLB (diacylglycerol lipase beta)
- IL1B (interleukin 1 beta)
- IRS1 (insulin receptor substrate 1)
- IRS2 (insulin receptor substrate 2)
- MTLN (mitoregulin)
- PLIN5 (perilipin 5)
- PPARA (peroxisome proliferator activated receptor alpha)
- PRKCD (protein kinase C delta)
- SCT (secretin)
- TWIST1 (twist family bHLH transcription factor 1)

Gene list: Positive Regulation of Lipid Catabolic Process (GO:0050996)
